Gene set: tardbp
Species: Homo sapiens
Database: Harmonizome dataset GeneRIF Biological Term Annotations
Description: TAR DNA binding protein. HIV-1, the causative agent of acquired immunodeficiency syndrome (AIDS), contains an RNA genome that produces a chromosomally integrated DNA during the replicative cycle. Activation of HIV-1 gene expression by the transactivator Tat is dependent on an RNA regulatory element (TAR) located downstream of the transcription initiation site. The protein encoded by this gene is a transcriptional repressor that binds to chromosomally integrated TAR DNA and represses HIV-1 transcription. In addition, this protein regulates alternate splicing of the CFTR gene. A similar pseudogene is present on chromosome 20. [provided by RefSeq, Jul 2008] (NCBI Entrez Gene Database, 23435)
Set type: biological term
Association: gene-biological term associations from literature-supported statements describing functions of genes
Measurement: association by literature curation

Genes (9):
ANG, PFKP, VAPB, TARDBP, SORT1, EGR2, FUS, SOD1, C9orf72
